synucleinopathy
Homo sapiens, Harmonizome dataset DISEASES Experimental Gene-Disease Association Evidence Scores

A neurodegenerative disease that is characterized by the abnormal accumulation of aggregates of alpha-synuclein protein in neurons, nerve fibres or glial cells. (Human Disease Ontology, DOID_0050890)

Set type: disease
Association: gene-disease associations by integrating evidence from experimental studies
Measurement: genetic association by data aggregation from genome-wide association and other genetic association studies

Genes (98):
- LINC02210 (long independently transcribed non-coding RNA 2210)
- LRRK2 (leucine rich repeat kinase 2)
- WNT3 (Wnt family member 3)
- BST1 (bone marrow stromal cell antigen 1)
- SNCA (synuclein alpha)
- CCDC62 (coiled-coil domain containing 62)
- RAB25 (RAB25, member RAS oncogene family)
- MCCC1 (methylcrotonyl-CoA carboxylase subunit 1)
- CTIF (cap binding complex dependent translation initiation factor)
- GAK (cyclin G associated kinase)
- ADAMTSL1 (ADAMTS like 1)
- WIPF3 (WAS/WASL interacting protein family member 3)
- TMEM175 (transmembrane protein 175)
- SLC50A1 (solute carrier family 50 member 1)
- RREB1 (ras responsive element binding protein 1)
- PIP4P2 (phosphatidylinositol-4,5-bisphosphate 4-phosphatase 2)
- SREBF1 (sterol regulatory element binding transcription factor 1)
- DNAJC1 (DnaJ heat shock protein family (Hsp40) member C1)
- ARL15 (ARF like GTPase 15)
- CYP17A1 (cytochrome P450 family 17 subfamily A member 1)
- NUCKS1 (nuclear casein kinase and cyclin dependent kinase substrate 1)
- CTNNA3 (catenin alpha 3)
- HYI (hydroxypyruvate isomerase (putative))
- MMRN1 (multimerin 1)
- SLC41A1 (solute carrier family 41 member 1)
- RFX4 (regulatory factor X4)
- TYW1B (tRNA-yW synthesizing protein 1 homolog B)
- RIT2 (Ras like without CAAX 2)
- ACMSD (aminocarboxymuconate semialdehyde decarboxylase)
- CCDC82 (coiled-coil domain containing 82)
- TMC3 (transmembrane channel like 3)
- KANSL1 (KAT8 regulatory NSL complex subunit 1)
- SPPL2C (signal peptide peptidase like 2C)
- MAPT (microtubule associated protein tau)
- SH3BGRL (SH3 domain binding glutamate rich protein like)
- UNC13C (unc-13 homolog C)
- PRSS53 (serine protease 53)
- FAM47E (family with sequence similarity 47 member E)
- TAS1R2 (taste 1 receptor member 2)
- SH3GL2 (SH3 domain containing GRB2 like 2, endophilin A1)
- QSER1 (glutamine and serine rich 1)
- AXIN1 (axin 1)
- COL13A1 (collagen type XIII alpha 1 chain)
- DAPL1 (death associated protein like 1)
- CNKSR3 (CNKSR family member 3)
- STAP1 (signal transducing adaptor family member 1)
- HACE1 (HECT domain and ankyrin repeat containing E3 ubiquitin protein ligase 1)
- CTSB (cathepsin B)
- SLC2A13 (solute carrier family 2 member 13)
- NSF (N-ethylmaleimide sensitive factor, vesicle fusing ATPase)
- PHKA2 (phosphorylase kinase regulatory subunit alpha 2)
- DLG2 (discs large MAGUK scaffold protein 2)
- PARD3 (par-3 family cell polarity regulator)
- DGKQ (diacylglycerol kinase theta)
- DIAPH3 (diaphanous related formin 3)
- CSMD1 (CUB and Sushi multiple domains 1)
- TMEM72 (transmembrane protein 72)
- STK39 (serine/threonine kinase 39)
- RBMS3 (RNA binding motif single stranded interacting protein 3)
- UNC13B (unc-13 homolog B)
- SLC45A3 (solute carrier family 45 member 3)
- PAK1 (p21 (RAC1) activated kinase 1)
- MIR4315-2 (microRNA 4315-2)
- USP15 (ubiquitin specific peptidase 15)
- GFPT2 (glutamine--fructose-6-phosphate transaminase 2)
- ITGAL (integrin subunit alpha L)
- OCA2 (OCA2 melanosomal transmembrane protein)
- IGSF5 (immunoglobulin superfamily member 5)
- RAP1A (RAP1A, member of RAS oncogene family)
- C9 (complement C9)
- ULK2 (unc-51 like autophagy activating kinase 2)
- USP36 (ubiquitin specific peptidase 36)
- GPM6B (glycoprotein M6B)
- DSG3 (desmoglein 3)
- CLRN3 (clarin 3)
- TASP1 (taspase 1)
- DKK2 (dickkopf Wnt signaling pathway inhibitor 2)
- ODAPH (odontogenesis associated phosphoprotein)
- LMNB1 (lamin B1)
- PRDM15 (PR/SET domain 15)
- ITGA8 (integrin subunit alpha 8)
- HIVEP2 (HIVEP zinc finger 2)
- SPANXN3 (SPANX family member N3)
- OTOG (otogelin)
- COLGALT2 (collagen beta(1-O)galactosyltransferase 2)
- MAP2K6 (mitogen-activated protein kinase kinase 6)
- LMO2 (LIM domain only 2)
- ATF6 (activating transcription factor 6)
- SEMA5A (semaphorin 5A)
- SCN2A (sodium voltage-gated channel alpha subunit 2)
- ETV6 (ETS variant transcription factor 6)
- CTC1 (CST telomere replication complex component 1)
- CYB5R5 (cytochrome b5 reductase 5 (putative))
- RNF114 (ring finger protein 114)
- AAK1 (AP2 associated kinase 1)
- TCF12 (transcription factor 12)
- SURF6 (surfeit 6)
- OR9G1 (olfactory receptor family 9 subfamily G member 1)
